# autosomal recessive intellectual developmental disorder 77

Organism: Homo sapiens
Source: Rat Genome Database disease ontology annotations
Evidence codes: IAGP association of genotype and phenotype

An autosomal recessive intellectual developmental disorder that is characterized by global developmental delay with variably impaired cognitive development apparent from infancy and that has material basis in homozygous mutation in the CEP104 gene on chromosome 1p36.

Genes annotated directly (1):
- CEP104 (centrosomal protein 104): IAGP from ClinVar; IAGP from OMIM; IAGP from ClinVar PMID:25741868

Identifier: DOID:0081236
Synonyms: MRT77
Parent terms: is a autosomal recessive intellectual developmental disorder
